microRNA set: GO0004519 endonuclease activity
Species: Mus musculus
Database: miEAA, miRWalk GO mature

microRNAs (3):
mmu-miR-26a-5p mmu-miR-7b-5p mmu-miR-181a-5p
